C6 Deficiency, Subtotal
Homo sapiens, Rat Genome Database disease ontology annotations

Identifier: DOID:9006362
Synonyms: Complement Component 6 Deficiency, Subtotal
Parent terms: is a Disease Susceptibility
Evidence codes: IAGP association of genotype and phenotype

Genes annotated directly (1):
- C6 (complement C6): IAGP from ClinVar PMID:16199547
